DNAJC5G
Homo sapiens, miEAA, miRTarBase mature

microRNAs (6):
hsa-miR-103a-2-5p, hsa-miR-302c-3p, hsa-miR-335-5p, hsa-miR-4709-3p, hsa-miR-520f-3p, hsa-miR-526b-5p
